# Joubert syndrome 1

Organism: Homo sapiens
Source: DisGeNET, all sources
Class: Disease or Syndrome

Score 0.3 or more (21):
- INPP5E (inositol polyphosphate-5-phosphatase E)
- TCTN1 (tectonic family member 1)
- CEP120 (centrosomal protein 120)
- AHI1 (Abelson helper integration site 1)
- CPLANE1 (ciliogenesis and planar polarity effector complex subunit 1)
- ARL3 (ARF like GTPase 3)
- TRIM37 (tripartite motif containing 37)
- CEP104 (centrosomal protein 104)
- KIAA0586 (KIAA0586)
- PIBF1 (progesterone immunomodulatory binding factor 1)
- KATNIP (katanin interacting protein)
- B9D1 (B9 domain containing 1)
- MKS1 (MKS transition zone complex subunit 1)
- TMEM237 (transmembrane protein 237)
- CSPP1 (centrosome and spindle pole associated protein 1)
- TCTN2 (tectonic family member 2)
- ARMC9 (armadillo repeat containing 9)
- TMEM67 (transmembrane protein 67)
- CEP41 (centrosomal protein 41)
- ARL13B (ARF like GTPase 13B)
- HYLS1 (HYLS1 centriolar and ciliogenesis associated)

Score 0.1 to 0.3 (5):
ZIC1, CC2D2A, MICALL2, CEP290, SLC30A7

UMLS: C4551568
